Type II interferon signaling (IFNG)(Homo sapiens)
Homo sapiens, Harmonizome dataset WikiPathways Pathways

Link: http://www.wikipathways.org/instance/WP619_r71168
Set type: pathway

Genes (50):
H4C5 ISG15 ICAM1 IRF1 CXCL10 SPI1 H4C1 H4C9 H4C4 IRF9 JAK1 EIF2AK2 IFNG H4C3 GBP1 IRF4 H4C12 OAS1 IFNA2 REG1A H4C13 IFNGR2 PRKCD SOCS1 IRF8
H4C16 PSMB9 HLA-B STAT2 TAP1 H4C2 IFIT2 IFI6 H4C6 IL1B H4C14 H4C8 PTPN11 CXCL9 NOS2 IFNGR1 IFNB1 CYBB H4C11 IRF2 JAK2 H4C15 SOCS3 STAT1 CIITA
